Organism: Homo sapiens
Source: miEAA, MNDR precursor

microRNAs (529):
hsa-let-7a-1, hsa-let-7a-2, hsa-let-7a-3, hsa-let-7b, hsa-let-7c, hsa-let-7d, hsa-let-7e, hsa-let-7f-1, hsa-let-7f-2, hsa-let-7g, hsa-let-7i, hsa-mir-1-1, hsa-mir-1-2, hsa-mir-100, hsa-mir-101-1, hsa-mir-101-2, hsa-mir-103a-1, hsa-mir-103a-2, hsa-mir-103b-1, hsa-mir-103b-2, hsa-mir-105-1, hsa-mir-105-2, hsa-mir-106a, hsa-mir-106b, hsa-mir-107,
hsa-mir-10a, hsa-mir-10b, hsa-mir-1179, hsa-mir-1181, hsa-mir-1183, hsa-mir-1202, hsa-mir-1207, hsa-mir-122, hsa-mir-1224, hsa-mir-1227, hsa-mir-1228, hsa-mir-1229, hsa-mir-1231, hsa-mir-1233-1, hsa-mir-1233-2, hsa-mir-1234, hsa-mir-124-1, hsa-mir-124-2, hsa-mir-124-3, hsa-mir-1245a, hsa-mir-1245b, hsa-mir-1246, hsa-mir-1249, hsa-mir-1256, hsa-mir-1258,
hsa-mir-125a, hsa-mir-125b-1, hsa-mir-125b-2, hsa-mir-126, hsa-mir-1260a, hsa-mir-1266, hsa-mir-127, hsa-mir-1271, hsa-mir-1273c, hsa-mir-1275, hsa-mir-128-1, hsa-mir-128-2, hsa-mir-1285-1, hsa-mir-1285-2, hsa-mir-1286, hsa-mir-129-1, hsa-mir-129-2, hsa-mir-1290, hsa-mir-1293, hsa-mir-1296, hsa-mir-1297, hsa-mir-1299, hsa-mir-1301, hsa-mir-1302-1, hsa-mir-1302-2,
hsa-mir-1302-3, hsa-mir-1302-4, hsa-mir-1302-5, hsa-mir-1302-6, hsa-mir-1302-7, hsa-mir-1302-8, hsa-mir-1303, hsa-mir-1305, hsa-mir-130a, hsa-mir-130b, hsa-mir-132, hsa-mir-1322, hsa-mir-1323, hsa-mir-133a-1, hsa-mir-133a-2, hsa-mir-133b, hsa-mir-134, hsa-mir-135a-1, hsa-mir-135a-2, hsa-mir-135b, hsa-mir-136, hsa-mir-137, hsa-mir-138-1, hsa-mir-138-2, hsa-mir-139,
hsa-mir-140, hsa-mir-141, hsa-mir-142, hsa-mir-143, hsa-mir-144, hsa-mir-145, hsa-mir-1469, hsa-mir-146a, hsa-mir-146b, hsa-mir-1471, hsa-mir-147a, hsa-mir-147b, hsa-mir-148a, hsa-mir-148b, hsa-mir-149, hsa-mir-150, hsa-mir-151a, hsa-mir-151b, hsa-mir-152, hsa-mir-153-1, hsa-mir-153-2, hsa-mir-154, hsa-mir-155, hsa-mir-15a, hsa-mir-15b,
hsa-mir-16-1, hsa-mir-16-2, hsa-mir-17, hsa-mir-181a-1, hsa-mir-181a-2, hsa-mir-181b-1, hsa-mir-181b-2, hsa-mir-181c, hsa-mir-181d, hsa-mir-182, hsa-mir-1827, hsa-mir-183, hsa-mir-184, hsa-mir-185, hsa-mir-186, hsa-mir-187, hsa-mir-188, hsa-mir-18a, hsa-mir-18b, hsa-mir-1909, hsa-mir-190a, hsa-mir-190b, hsa-mir-191, hsa-mir-1915, hsa-mir-192,
hsa-mir-193a, hsa-mir-193b, hsa-mir-194-1, hsa-mir-194-2, hsa-mir-195, hsa-mir-196a-1, hsa-mir-196a-2, hsa-mir-196b, hsa-mir-197, hsa-mir-198, hsa-mir-199a-1, hsa-mir-199a-2, hsa-mir-199b, hsa-mir-19a, hsa-mir-19b-1, hsa-mir-19b-2, hsa-mir-200a, hsa-mir-200b, hsa-mir-200c, hsa-mir-202, hsa-mir-204, hsa-mir-205, hsa-mir-206, hsa-mir-208a, hsa-mir-208b,
hsa-mir-20a, hsa-mir-20b, hsa-mir-21, hsa-mir-210, hsa-mir-211, hsa-mir-2110, hsa-mir-212, hsa-mir-214, hsa-mir-215, hsa-mir-216a, hsa-mir-216b, hsa-mir-217, hsa-mir-218-1, hsa-mir-218-2, hsa-mir-22, hsa-mir-221, hsa-mir-222, hsa-mir-223, hsa-mir-224, hsa-mir-2355, hsa-mir-23a, hsa-mir-23b, hsa-mir-24-1, hsa-mir-24-2, hsa-mir-25,
hsa-mir-26a-1, hsa-mir-26a-2, hsa-mir-26b, hsa-mir-27a, hsa-mir-27b, hsa-mir-28, hsa-mir-2861, hsa-mir-296, hsa-mir-297, hsa-mir-298, hsa-mir-299, hsa-mir-29a, hsa-mir-29b-1, hsa-mir-29b-2, hsa-mir-29c, hsa-mir-300, hsa-mir-301a, hsa-mir-301b, hsa-mir-302a, hsa-mir-302b, hsa-mir-302c, hsa-mir-302d, hsa-mir-302e, hsa-mir-302f, hsa-mir-30a,
hsa-mir-30b, hsa-mir-30c-1, hsa-mir-30c-2, hsa-mir-30d, hsa-mir-30e, hsa-mir-31, hsa-mir-3130-1, hsa-mir-3130-2, hsa-mir-3148, hsa-mir-3151, hsa-mir-3163, hsa-mir-3179-1, hsa-mir-3179-2, hsa-mir-3179-3, hsa-mir-3186, hsa-mir-3196, hsa-mir-32, hsa-mir-320a, hsa-mir-320b-1, hsa-mir-320b-2, hsa-mir-320c-1, hsa-mir-320c-2, hsa-mir-320d-1, hsa-mir-320d-2, hsa-mir-320e,
hsa-mir-323a, hsa-mir-323b, hsa-mir-324, hsa-mir-325, hsa-mir-326, hsa-mir-328, hsa-mir-329-1, hsa-mir-329-2, hsa-mir-330, hsa-mir-331, hsa-mir-335, hsa-mir-337, hsa-mir-338, hsa-mir-339, hsa-mir-33a, hsa-mir-33b, hsa-mir-340, hsa-mir-342, hsa-mir-345, hsa-mir-346, hsa-mir-34a, hsa-mir-34b, hsa-mir-34c, hsa-mir-361, hsa-mir-362,
hsa-mir-363, hsa-mir-365a, hsa-mir-365b, hsa-mir-367, hsa-mir-369, hsa-mir-370, hsa-mir-371a, hsa-mir-372, hsa-mir-373, hsa-mir-374a, hsa-mir-374b, hsa-mir-375, hsa-mir-376a-1, hsa-mir-376a-2, hsa-mir-376b, hsa-mir-376c, hsa-mir-377, hsa-mir-378a, hsa-mir-378b, hsa-mir-378c, hsa-mir-378d-1, hsa-mir-378d-2, hsa-mir-378e, hsa-mir-378f, hsa-mir-378g,
hsa-mir-378h, hsa-mir-378i, hsa-mir-379, hsa-mir-381, hsa-mir-382, hsa-mir-383, hsa-mir-384, hsa-mir-3940, hsa-mir-409, hsa-mir-410, hsa-mir-411, hsa-mir-421, hsa-mir-422a, hsa-mir-423, hsa-mir-424, hsa-mir-425, hsa-mir-4257, hsa-mir-429, hsa-mir-4306, hsa-mir-431, hsa-mir-432, hsa-mir-433, hsa-mir-448, hsa-mir-449a, hsa-mir-449b,
hsa-mir-449c, hsa-mir-450a-1, hsa-mir-450a-2, hsa-mir-450b, hsa-mir-451a, hsa-mir-451b, hsa-mir-452, hsa-mir-454, hsa-mir-455, hsa-mir-483, hsa-mir-484, hsa-mir-485, hsa-mir-487a, hsa-mir-487b, hsa-mir-488, hsa-mir-489, hsa-mir-490, hsa-mir-491, hsa-mir-492, hsa-mir-493, hsa-mir-494, hsa-mir-495, hsa-mir-497, hsa-mir-498, hsa-mir-499a,
hsa-mir-499b, hsa-mir-500a, hsa-mir-500b, hsa-mir-501, hsa-mir-502, hsa-mir-503, hsa-mir-504, hsa-mir-505, hsa-mir-506, hsa-mir-507, hsa-mir-508, hsa-mir-509-1, hsa-mir-509-2, hsa-mir-509-3, hsa-mir-510, hsa-mir-512-1, hsa-mir-512-2, hsa-mir-513a-1, hsa-mir-513a-2, hsa-mir-513b, hsa-mir-513c, hsa-mir-514a-1, hsa-mir-514a-2, hsa-mir-514a-3, hsa-mir-515-1,
hsa-mir-515-2, hsa-mir-516a-1, hsa-mir-516a-2, hsa-mir-516b-1, hsa-mir-516b-2, hsa-mir-517a, hsa-mir-517c, hsa-mir-518a-1, hsa-mir-518a-2, hsa-mir-518b, hsa-mir-518c, hsa-mir-518e, hsa-mir-518f, hsa-mir-519a-1, hsa-mir-519a-2, hsa-mir-519b, hsa-mir-519c, hsa-mir-519d, hsa-mir-519e, hsa-mir-520a, hsa-mir-520b, hsa-mir-520c, hsa-mir-520d, hsa-mir-520e, hsa-mir-520f,
hsa-mir-520g, hsa-mir-520h, hsa-mir-521-1, hsa-mir-521-2, hsa-mir-522, hsa-mir-523, hsa-mir-524, hsa-mir-525, hsa-mir-526a-1, hsa-mir-526a-2, hsa-mir-526b, hsa-mir-527, hsa-mir-532, hsa-mir-539, hsa-mir-542, hsa-mir-544a, hsa-mir-544b, hsa-mir-548a-1, hsa-mir-548a-2, hsa-mir-548a-3, hsa-mir-548b, hsa-mir-548c, hsa-mir-548d-1, hsa-mir-548d-2, hsa-mir-550a-1,
hsa-mir-550a-2, hsa-mir-550a-3, hsa-mir-550b-1, hsa-mir-550b-2, hsa-mir-551a, hsa-mir-552, hsa-mir-557, hsa-mir-561, hsa-mir-564, hsa-mir-567, hsa-mir-569, hsa-mir-570, hsa-mir-571, hsa-mir-572, hsa-mir-574, hsa-mir-575, hsa-mir-577, hsa-mir-583, hsa-mir-584, hsa-mir-590, hsa-mir-591, hsa-mir-592, hsa-mir-593, hsa-mir-595, hsa-mir-596,
hsa-mir-598, hsa-mir-599, hsa-mir-601, hsa-mir-602, hsa-mir-603, hsa-mir-605, hsa-mir-608, hsa-mir-610, hsa-mir-612, hsa-mir-614, hsa-mir-615, hsa-mir-616, hsa-mir-617, hsa-mir-621, hsa-mir-622, hsa-mir-624, hsa-mir-625, hsa-mir-628, hsa-mir-629, hsa-mir-630, hsa-mir-632, hsa-mir-633, hsa-mir-636, hsa-mir-637, hsa-mir-638,
hsa-mir-640, hsa-mir-642a, hsa-mir-642b, hsa-mir-646, hsa-mir-647, hsa-mir-648, hsa-mir-650, hsa-mir-652, hsa-mir-655, hsa-mir-657, hsa-mir-658, hsa-mir-659, hsa-mir-660, hsa-mir-661, hsa-mir-663a, hsa-mir-663b, hsa-mir-668, hsa-mir-671, hsa-mir-675, hsa-mir-7-1, hsa-mir-7-2, hsa-mir-7-3, hsa-mir-708, hsa-mir-711, hsa-mir-718,
hsa-mir-744, hsa-mir-758, hsa-mir-760, hsa-mir-765, hsa-mir-766, hsa-mir-767, hsa-mir-873, hsa-mir-874, hsa-mir-885, hsa-mir-9-1, hsa-mir-9-2, hsa-mir-9-3, hsa-mir-922, hsa-mir-92a-1, hsa-mir-92a-2, hsa-mir-92b, hsa-mir-93, hsa-mir-933, hsa-mir-938, hsa-mir-941-1, hsa-mir-941-3, hsa-mir-941-4, hsa-mir-942, hsa-mir-944, hsa-mir-95,
hsa-mir-96, hsa-mir-98, hsa-mir-99a, hsa-mir-99b

microRNA set: Pervasive developmental disorder
